Cell type: DLCT6b_103, allen brain
Species: Homo sapiens
Database: Human Reference Atlas ASCT+B tables
Located in: gray matter of forebrain
Organ: allen brain
References: Siletti, Kimberly et al. 2022. "Transcriptomic diversity of cell types across the adult human brain." bioRxiv. https://doi.org/10.1101/2022.10.12.511898; https://doi.org/10.1101/2022.10.12.511898

Gene markers (3):
CCN2, RP11-467L24.1, PLA2G4A
